CGB1 (Homo sapiens): relations recorded in curated interaction databases

CGB1 interacts with CFTR (IntAct) [PMID 35156780]; CGB2 (IntAct/BioGRID) [PMID 28514442]; NUDCD2 (BioGRID) [PMID 32665550]; ZNRF2 (BioGRID) [PMID 33961781].